GO term: NAD(P)H dehydrogenase (quinone) activity
Species: Schizosaccharomyces pombe
Database: Gene Ontology annotations
Description: Catalysis of the reaction: NAD(P)H + H+ + a quinone = NAD(P)+ + a quinol.
Identifier: GO:0003955
Parent terms: is a oxidoreductase activity, acting on NAD(P)H, quinone or similar compound as acceptor
Child terms with annotated genes: NADH dehydrogenase (quinone) (non-electrogenic) activity (2)
Aspect: molecular function
Evidence codes: IBA biological aspect of ancestor; IEA electronic annotation; ISO sequence orthology

Genes annotated directly (2):
- obr1 (NAD(P)H dehydrogenase (quinone)): enables, IEA; IBA
- SPOM_SPCC4B3.06C (NADPH-dependent FMN reductase): enables, ISO; IBA

Further genes annotated to more specific terms (2):
nde1, ndi1
